Vdr (vitamin D (1,25-dihydroxyvitamin D3) receptor) (part 4 of 4)
Mus musculus, TFLink, small- and large-scale evidence

Targets, continued:
Dlgap1, Cdc7, Col4a1, Dolpp1, Gtpbp6, Dolk, Pld2, Ccdc77, Mtnd4l, Ruvbl2, Gtsf1, Slc2a7, Nsun3, Kbtbd12, Adprm, Loxl1, Tuba1c, Bard1, Or5al6, Prpf39, Aktip, Dgkd, Mepe, Gtpbp2, Iqgap3,
Efhd1, Ccs, Bsg, Tectb, Zfp961, Cyrib, Acad9, Cenpb, Tex10, Kifap3, Patl1, Tmem87a, Ppih, Ak8, Ccni, Timm10b, Kcnq2, Usp2, Nek11, Slc36a4, Ado, Wipf2, Serinc3, 2810408A11Rik, Zmat3,
Tbc1d9, Troap, Rtkn2, Zgpat, Rcc1, Dock2, Mrpl44, Slfn8, Plat, Cbx2, Apcdd1, Tpra1, Hoxc10, Apoa1, Pex12, Leap2, Spidr, Adam23, Adam30, Eri2, Hspa8, Tet2, Tlcd5, Strn3, Gng12,
Npdc1, Tcf3, Ogfod3, Otud7b, Trabd2b, Rps25, Mettl6, Cfap45, Usp20, Plet1, Zc3h12a, Myo18a, Shf, Lyg1, Commd7, Hspa2, Atosb, Ppip5k1, Itih3, Slc43a2, Cab39l, Ints11, Rbp1, Pkdcc, Nr4a2,
Slc45a4, Adsl, Zfas1, Mydgf, Abcd3, Csk, Nxpe4, Gm5600, Rnf170, Ranbp2, Mief2, Ccdc13, H2bc22, Ascc1, Spef1, Or4c10b, Enpep, Dclk1, Slx4, Islr2, Cpeb2, Uqcc6, Neil2, Rpl39, Stoml1,
Tbc1d4, Rnaseh2c, Smyd3, Ube2f, Ppm1k, Tm2d2, Grsf1, Cyp2u1, Epb42, Itih4, Slc1a3, Zfp341, Hspa5, Eme2, Tns4, Mrpl35, Sptbn1, Ccdc174, Mcpt8, Dlg5, Mgat4a, Dock11, Rgcc, Man1c1, Slc25a30,
Gm28778, Clvs1, Lrrc49, Caprin2, Map7d1, Polr1f, P2ry13, Cad, Dhcr24, Bcan, Zfp61, Nasp, Pon2, Tmem268, Gsto1, Tmem107, Ifi27l2b, Neil3, Mastl, Sphk1, Rab40c, Rbfox2, Fam221a, Gnpda2, Gm29106,
Fstl1, Hmox2, Slc5a5, Exosc8, Chd2, Rhag, Npsr1, Rps27l, Slc1a1, Nfic, Zdhhc12, Sertad1, Ubac2, Usp27x, Cask, Tgfb1i1, Treml6, Scube3, CN725425, Naa40, Tmco1, Nipsnap3a, Tfeb, Krt18, Igtp,
Pdia4, Clec16a, Zswim6, Podxl2, Zbtb35, Rrp36, Poglut2, Arrdc2, Cntnap4, Aspscr1, Pum2, Nbn, Pcdha11, Or5ak24, Anxa2, E130116L18Rik, Ppp1r1c, Cptp, Pcmtd1, Atp7b, Zfp39, Casp6, Plpp6, Zfp617, Zbtb1,
Dipk1a, Fam171a1, Top2b, C4bp, Dld, Derl2, Npr2, Plp2, 2310009B15Rik, Ptgdr, Atxn2, Orc5, Ldah, Zfp229, Flywch2, Zfp111, Bckdhb, Lin7c, Ctbs, Calr, Txndc17, Smim12, Vps52, Phtf1, Unc13c,
Zfp473, Lcorl, Pxdn, Fan1, Brd3, Rusc1, Tial1, Ptrh2, Orc3, Glyat, Zscan29, Cyld, Thoc7, Stx19, Etfdh, Atp6v0a1, Asb4, Zfp787, Nherf2, Smg9, Slc14a2, Angpt2, Iba57, Tmem163, Oaz2,
Socs1, Zfp981, Gas1, Ccdc127, Tmem192, Zcchc17, Srsf7, Gm10190, Parp16, Cd44, Timmdc1, Tom1l2, Arih2, Cfap69, Washc2, Drc11l, Fhip2b, Prpf19, Ipmk, Naa15, Sumf1, Mbd5, Snx11, Zfp764l1, Sox12,
Slc12a5, Atp5if1, Dnttip2, Pot1a, Spata3, Mapk8, Ap4e1, Dhrs2, Pm20d1, Matcap1, Sap30l, Dcaf11, Gm20441, Carinh, Vps45, Tomm40, Lonrf2, Mapk10, Zhx3, Gdap1, Necap1, Gstm2, Ttc27, Polr2j, Hsd17b12,
Ints5, Mrpl45, Fancc, Krt13, Jcad, Rngtt, Gimap4, Tmem79, Prdx1, Thoc6, Or52e8b, Tagln, Pex26, Dysf, Simc1, Tpd52l2, Fas, Hsd17b7, Nol3, Lyst, Cntrob, Arfgef1, Trim12c, Atp6ap1l, Rps10,
Pdzd11, 9530002B09Rik, Lmbr1l, Zfp607b, Ywhah, Vmn2r1, Nf1, Znfx1, Tvp23a, Rps16, Zfp748, Zfp942, Psmc4, Mrap, Pphln1, Lhx1, Mphosph6, Greb1, Azin1, Rpl35a, Tmpo, Cds2, Map1lc3b, Prr14l, Prpsap1,
Mybl2, Rasl2-9, Spink10, Teddm1b, Nrip3, Dpysl3, Rbp4, Upk1b, H2ac4, Syngr4, Lcmt1, Or4g17, Timm50, Gm12185, Arfip2, Hlcs, Ptger3, Cdc42ep1, Ppcs, Nmrk1, Tmem131l, Lsm2, Vmn2r93, Dact1, Ing4,
Dtd2, Atxn7l3b, Tmx1, Rad21, Maged1, Pold3, Trim65, Serpinb9, Tmco6, Capns1, Wdfy4, Whr1, Pdk3, Htr1a, Gatad2b, Mcfd2, Zfp638, Nlrp1b, Ubap2l, Mrtfb, Abtb1, Igkv8-34, Rasl12, Hmces, Atp2b1,
Eif2ak4, Htr5b, Stk10, Eml6, Akr1b7, Cyb5r3, Prelid3b, Glcci1, Ssr3, Anp32e, Mcph1, Or56b1, Fam124b, Ccdc116, Zscan2, Ube2l3, Hells, Lrrc24, Kctd5, Pla2g7, Gm27029, Trav17, Orai3, Ccar2, Pcdhb16,
Arhgap22, Pfdn1, Pak1ip1, Hecw2, Limk2, Or6c1, Fbf1, Sack1a, Prdm4, Mapda, Vps41, Alas2, Tagap, Tfpt, Prrx1, Cish, Plcxd2, Cyp2c68, Eif4g3, Gramd1c, Dbn1, Mllt6, Them4, Sec62, Dnajc16,
B230217C12Rik, Dis3l2, Ppwd1, Tmem234, Bcat1, Ccr7, Ppp6r3, Tcp11x2, Stra6, Arpc3, Slit3, Mipep, Cd300a, Trmt10a, Cfl2, Psmf1, Aldh16a1, Flvcr1, Angel2, Ccdc110, Ypel4, Otc, Comp, Pde4d, Ankrd13d,
2310034G01Rik, Pabpc5, Yipf4, Irf2bp1, Mettl1, Satb2, Trim30a, Taf1a, Plod2, Slbp, Slc5a4a, Nox4, Ces2g, Txnl1, Msmo1, Zbtb7b, Cep104, Dync1li1, Cyp3a59, Tpgs2, Lancl2, Or8w1, Pax1, Dtx4, Or51q1c,
Jak2, Fitm2, Dhx29, Selenof, Gm5617, Tarm1, Pdhx, Pygo2, Chrna2, Irx5, Or52e18, Psd, Alg1, Eps15, Tmem144, Ifi44l, Mthfsd, Card9, Casp8, Ctla2b, Fbxo36, Get3, Egr2, Fam186a, Trappc3l,
Pde6d, Castor1, Idh3b, Gbp6, Tomm20l, Pacrg, Rab11fip2, Slc14a1, Chmp1b2, Pnliprp2, Naf1, Sgta, Tsn, Stil, Ihh, Map3k12, Gata3un, Tmed5, Myo15a, Znhit1, Pdzd7, Tmc6, Actb, Atl2, Cyp24a1,
Rnmt, Gmfb, Mterf1a, Brme1, Rnf207, Fblim1, Plekha6, Cd59b, Tmem150c, Smpd2, Steap3, Hadhb, Ptms, Aar2, Lrr1, Cnot2, B3galnt1, Dmgdh, Sod2, Egf, Faxc, Ccnd3, Senp1, Ddhd1, Mfn1,
Or4s2, Iftap, Sorbs2, Or10j2, Pank3, Slc18a1, Mrc2, Capn8, Apc, Or5k14, Ccdc78, Emc7, Kpna7, Trib1, Ugt2b36, Helz2, Trappc1, Adcy10, Adgra3, Sp4, Eif4ebp2, Rnase4, Abce1, Chchd5, Sh3bp1,
Stum, Lamtor5, Pgm3, Fam120b, Traf7, Eif2b5, Gm28047, Clec4a2, Mrps34, Cdc42, Aldh18a1, Fbxw2, Sqstm1, Lurap1, Vps25, Fam120a, Nyap1, Msx1, Ttc9c, Ctdp1, Tanc2, Fkbp15, Tbxa2r, Ankrd26, Rab1a,
Eif2b3, Abcg1, Fdx2, Ddx31, H2-K1, Efnb3, Zscan10, Ccdc80, Ins1, Dok3, Wdr4, Tatdn2, Ldlrad2, Sar1a, Phgdh, Zfp112, Gtf2h3, Stag2, Pura, Edc3, Bag5, Utp3, Fubp1, Klf4, Cdk20,
Tmem150b, Slc67a2, Mmp16, Csf3, Rdh14, Thra, Gemin5, Gpr142, Amn1, Phldb1, Kif11, Gm19345, Wdsub1, Zfp706, Terf1, Tpt1, Nt5dc1, Rnasek, Inpp1, Supt4a, Mtmr9, Mkrn2, Ciao2b, Epha1, Zfp157,
Fgd2, Nxf1, Cep85l, Espn, Ift140, Mrps10, Cldnd2, Mob3c, Pcdhgc3, Adcy7, Pdk4, Zfp365, Actl7b, Gja1, Agtpbp1, Becn1, Drosha, Igkv1-99, Pxk, Pcdhb20, Alkbh5, Ecel1, Snapc1, Colgalt1, Nr2f6,
Ccl28, Zfp770, Thrap3, Rps14, Galr3, H2bc12, Ginm1, Fbl, Espl1, Smim24, Or10v1, Adrb2, Mrgprb8, Guca1b, Appl1, Spin4, Cnih4, Aatf, Vps8, Wif1, Cav1, Sav1, Vwf, Cldn1, Ankrd24,
Ndufab1, Cript, Slc35a2, Enkur, Rps12, Ero1a, Ilrun, Cyb5b, Rapsn, Bambi, Gk5, Nras, Slf2, Nr1h3, Or6k14, Noxo1, Eid2, Myrfl, Ahcyl2, Hmbs, Zranb1, Dusp6, Slco1a5, Sulf1, Ubr5,
Grik2, Cstad, Sohlh2, Lrrc75b, 1700003H04Rik, Gipc2, Brpf1, Ccdc102a, Tmem171, Aldob, Zfp62, Srsf1, Hspe1, Lmbrd2, G3bp1, Prelid1, Otud4, Lif, Gba1, Csgalnact1, Ramp1, Plekha7, Oas1d, Cep85, Ccdc57,
Asap3, Lrrk1, Dclre1a, Slc26a5, Pcdhga4, Atp2b4, Chfr, Pate2, Sbspon, Casq1, Vps13c, Snapc4, Cops2, Cd68, Mcts1, Tgfbrap1, Glg1, Erbin, Cul1, Ell3, Bclaf3, Cimip2a, Nudt1, Rbm12b2, Trim59,
Fkbp10, Prpsap2, Trim68, Otx1, Atxn10, Dyrk3, Kbtbd3, Cd36, Dram1, Ints13, Pcdhb21, Nus1, Nos1, Lgals7, Arhgap8, Polr2f, Usp33, Ppp2r5e, Snrpd3, Uqcr11, Adtrp, Bclaf1, Tmem255b, Cnpy3, Fads2,
Tent2, Ltbp1, Dppa3, Tlnrd1, Cerk, Calhm6, Rwdd3, Tecpr2, Upp1, Kmt2a, Rasgrp3, Eif4h, Phactr1, Osbp, Myt1, Lcmt2, Ftsj3, Tekt2, Mrfap1, Fcf1, Lss, Ifna15, Mfap5, Cwc22, Tpm1,
Dpy19l1, Ppp1r18, Homer1, Heatr3, Ccnj, Slc22a12, Zfp422, Or10j5, Nudt22, AI987944, Cox19, Tomm70a, Hoxa5, Plekhm1, Kcnb2, 1700013D24Rik, Tmem236, Adhfe1, Zfyve28, Slc38a12, Atp6v1g2, Gli2, Sike1, 4930480E11Rik, Kbtbd2,
Kif5b, Tsen34, Thoc3, Trpm2, Krr1, Castor2, Notch4, Dpy19l4, Rbp2, Pdzk1, Pikfyve, Phf1, Dgcr2, Leng9, Cyb561d2, Lrch1, Pdpr, Cdk16, Hgs, B3galt1, Or5af2, Med7, Clca1, Ets1, Tlk1,
Adgrd1, Or8b3, Purg, Slc38a8, Xpo7, B3gnt2, Krtap6-6, Aire, Lbr, Smim10l1, Mbd3, Xylt2, Osbpl10, Or12e1, Prp2, Ptprz1, Dars1, Il1rapl1, Rdh16, Rasa3, Atn1, Zfp953, Kif18a, Abcf1, Ahcyl1,
Serpinb7, Sfxn1, Nqo1, Tpp2, Zc3h6, Or5ac25, Bhmt, Foxo4, Spout1, Mrpl28, Ogdhl, Trmu, Or8b8, Fzd7, Tnpo3, Snx3, Epsti1, Dnajc15, Or6d14, Pex11a, Prune1, Slc4a10, Tubb4b, Cideb, Naip6,
Zfyve21, Dhx57, Nkain4, Snap47, Oser1, Mettl26, Foxj2, Bend7, Whamm, P2ry2, Akap13, Knl1, Tars3, Hnrnpl, Dlc1, Plppr5, Foxo1, Or4a27, Or9r3, Rrp9, Rcan3, Prrx2, Fpgs, Speer4a1, Or2ag2,
Rhno1, Ppm1h, Kif26b, Mgst3, Pet117, Rpl4, Zfp69, Glud1, Ube2d1, Mgrn1, Rnf157, Uhrf2, Stard7, Scn1a, Reg2, Pex16, Abhd17b, Tlx3, Prxl2a, Gtf2h2, Mphosph9, Strc, Plscr1, Cbarp, A930003A15Rik,
Med16, Acvr1b, Bloc1s1, Amer1, Helq, Zng1, Gng5, Edrf1, Fbxo11, Ccdc40, Tsga10, Pias4, Mbnl1, Taf6, Gsg1, Trmt44, Rbm34, Slc27a6, Lsm14a, Pdyn, Or4f57, Id1, Ergic3, Pigu, Ptpn18,
Tmem160, Map3k14, Ezr, Asl, Phkb, Ipcef1, Sccpdh, Samd13, Chd7, Smim43, Abcb7, Celsr3, Fam167b, Serinc1, Hsf4, Jmjd7, Bola2, Smg7, Baiap2l1, Gfer, Zfp719, Ostm1, Dnai1, Pgap4, Tubgcp2,
Commd1, Il1r1, Ahnak, Paxbp1, Ap1g2, Pierce2, Smr2, Cgrrf1, Ctso, Jmjd4, Ugt1a8, Tafa1, Asgr1, Pcdh15, Pi16, Tada2a, Gm11172, Clu, Sox13, Fbxw11, Zdhhc4, Sprr5, Skic8, Nol8, Prrg4,
Gm3336, Rdh7, Slc22a4, Klhdc4, Camk1, Nup188, Smarcc2, Mrpl9, Pbx2, Prl8a2, Usf3, Slk, Fads3, Atf1, Ptger2, Gm42878, Herc2, Chtf8, Klk1b24, Otogl, Zfp532, Tmub1, Mlip, Myo7a, Snn,
Rmnd5a, Pgp, Isy1, Prmt3, Or9r7, Rpl32, Klc3, Frs2, Acadvl, Krtap1-4, Vldlr, Mrpl14, Panx3, Racgap1, Rab18, Cchcr1, Eif4a1, Phldb3, Lin28b, Zfand1, Trmt5, Cyb561d1, Slc48a1, Sv2a, Ggt5,
Mapkap1, Maff, Smad4, St3gal6, Csnk1g3, Or8b50, Pacrgl, Gm5447, Lgr5, Dhx8, Fbxw4, Fancd2, Pimreg, Krtap16-3, Bex6, Trim46, Ces2a, Mycl, Grem1, Sdhaf4, Kif19a, Hipk1, Zfp799, Mpv17l2, Best1,
Ufsp2, Nhlrc2, Plekhh1, Gm10447, Tcf7l2, Dact2, Baiap2, Rab2a, S1pr2, Lrrc36, Slc17a1, Pclaf, Ccdc92b, Hccs, Itprid2, BC029722, Kctd10, Tepsin, Enox2, Rnf166, Cdk8, Echs1, Abca8a, Stt3b, Gm7489,
Gpx1, Usp38, Cadm2, Sack1d, Ppp1r10, Gpr160, Hebp1, Sil1, Adat2, Resf1, Tex26, Rnf43, Hexim2, Alkbh1, Fndc7, Chek1, Shoc2, Slc30a2, Spring1, Glrp1, Nagpa, Rnf217, Cox5b, Nemp2, Fau,
Gmpr2, Pelo, BC034090, Chst2, Zswim4, Pheta1, Gdf5, Gpatch3, Or9i1, Ice1, Robo2, Nlgn1, Srp19, Abcc4, H2bc3, Tgif2, Armh3, Nol6, Arhgap26, Krt83, Tmprss15, Pxn, Lyrm9, Notch1, Tgfb1,
Piezo2, Zfp446, Foxl3, Lsm7, Apol9a, Tyw2, Ccne1, C1qtnf6, Rbm17, Hivep3, Ctsk, Mtpn, Ddx52, Rad54l, Mdfic2, Ccdc71, Trav4-4-dv10, Casz1, Larp6, Thtpa, Zfp595, Cdr2, Fbxo4, Or2y6, Thap7,
Garin1b, Ppic, Atp8b5, Tril, Cep152, Med20, Shc2, Prr30, Zfp472, Mcoln2, Evi5, Pik3c2a, Dctn5, Tmem243, Cd24a, Scx, Mprip, Eif3h, Dguok, Paqr8, Vnn3, Naprt, Ehmt2, Hnrnpa1, Gnl3,
Tubb2b, Akip1, Nr2c2, Csad, Borcs8, Gla, Cdc27, Tfam, Ankrd48, Arl4a, Krtap1-5, Dffb, Def8, Zfp11, Jak1, Tctn3, Tbc1d1, Adamts16, RP23-233O1.1, Msl3, Esyt1, Tst, Ighv8-6, Lipn, Slc25a53,
Tma16, Eme1, Aatk, Adamdec1, Cyp2w1, Znrf3, Dnm1, Ctns, Esrrg, Mtco2, Aebp2, Zpbp, Map3k15, Ubtd2, Mettl14, Efhb, Krt14, Cntnap1, Vps51, Lrrc46, Cdkn1a, Pabir2, Myf5, Rabac1, Ehd4,
Cd248, Fbxl14, Col4a3, Eva1c, Pik3ip1, Wwc1, Osgin1, Mafb, Zfat, Srrm2, Gm28308, Zhx1, Gm38303, Arhgap10, Spaca1, Cass4, Ptger4, Dhodh, Noxa1, Adss1, Pcnx4, Lmln, Zfr, Stx11, Fahd1,
Nrap, Ubr3, Exoc3l4, Crtc3, Yipf1, Bend5, Ankrd9, Angptl2, Ell, Commd2, Ppp4r2, Gen1, Ndufaf6, Fam72a, Cntnap5b, Mcm7, Cdc16, Desi2, Cpne8, Zwilch, Zfp692, Fto, Asb6, Pkd1, Acsl6,
Klf11, Tpp1, Tagln2, Ostc, Bcs1l, Vmn1r75, Med26, Fam89b, Zwint, Gm11096, Usp21, Celf1, Raet1e, Pigf, Rps13, Copa, Susd6, Ttc14, Arl1, Ccdc85c, Or5k16, 9430015G10Rik, Gm14443, Sec22b, Kcnn4,
Nomo1, Tpcn1, Cenpc1, Col8a2, Pigl, Ift81, Mtres1, Polq, Agbl2, S100g, Mmp11, Zfp715, Immt, Ccnd2, Sprr2h, Ddah1, Cenpw, Ect2, Lsm8, Herpud2, Nsa2, Gm3625, Gstt3, Fastkd3, Bbs9,
Tspan14, Srsf11, Cercam, Chmp3, 2510039O18Rik, 2310033P09Rik, Ogt, Dynll1, Arf1, Clcn4, Gca, Lrrc8a, Drd1, Dpy30, Unkl, Spsb3, Pop7, Wnt9b, Sp7, A930033H14Rik, Mettl25b, Ccnd1, Stx12, Coq10a, Fundc2,
Thap1, Nhp2, Rpp40, Odf2l, Gprin3, Tas2r138, Mex3b, Zfp696, Cfap74, Anp32a, Rbm25, Qpctl, Egr1, Or13p10, Rbm5, Swt1, Clk4, F830016B08Rik, Tex264, Amdhd2, Dock5, Med15, Auh, Tcf19, Klf16,
Snx30, Rps9, Sh3gl2, Syn1, Cep164, Telo2, Slc22a6, Men1, Zfp180, Zfp703, Hdhd2, Cpeb1, Traj57, Slc25a25, Olfml3, Flrt1, Mcee, Sh3bp5, Fsip2, Drc2, Adra1b, Atp2a2, Mrm3, Mmp21, Armc7,
Acat2, Wsb2, Dsp, Krtap2-20, Fancg, Zfp329, Clpp, Setd2, Trim15, Tgm2, Morn5, Spag9, Gins2, Rpp25l, Capza2, Tfap2e, Ifitm1, Esco1, Pfas, Calr4, Glyctk, Bet1l, Cfap184, Khk, Tnni3k,
Cenpo, Bag1, Cryzl2, Ppp3cc, Pim3, Cbln3, Wdr77, Wdr37, Hmgxb4, Mdfic, Pebp1, Unc119b, Zmym5, Spc24, Ccdc85b, Zdhhc8, Arhgap18, Tspan1, Atp5me, Rhbdf2, Mcm3ap, Cep19, Sult1c2, Ighv1-34, Lrrc66,
Or2a57, Cmklr1, Dpp7, Fermt2, Gm10153, Fam3a, A330017A19Rik, Pmel, Kctd9, Nabp1, Pagr1b, Timp2, Rhoa, Neu3, Ccdc30, Fgd5, Chrac1, Spata33, Cpd, Or9a2, Rps19bp1, Uba52, Cdk11b, Sin3a, Mbd6,
Pipox, Crim1, Panx1, Dbp, Tbrg1, Ganc, Rtn4r, Fmnl3, Ccnc, Dhdds, Lingo3, Ccdc42, Vmn2r57, Cebpb, Slc25a28, H2-Q7, Dynlrb2, Exoc6b, Prr11, Sox6, Ephb4, Cwf19l2, Dvl2, Large2, Klc4,
Rpl7a, Selenbp1, Dnajb1, G430095P16Rik, Kctd13, Terf2ip, Itgad, Atg5lrt, Tpx2, 2310022A10Rik, Kdelr1, Txndc5, Tceanc2, Dcbld1, Txnip, Dusp19, Zfp263, Creb5, Secisbp2l, Zbtb44, Slc6a19, Slx4ip, Mrpl42, Tnfrsf26, Scd4,
Serpinb3d, Rasa4, Usp1, Ptk7, Ndufa2, Eif2a, Cilp, Kcnk4, Tbc1d24, Gm28043, Pla2r1, Pgm1, Carnmt1, Lnpk, Lime1, Usp10, Polr2d, Ndufs8, Lrrc8c, Hcls1, Pex11g, Hs3st5, Cnnm2, Pfkfb2, Prl6a1,
Sik2, Ap2s1, Ipo9, Man1a2, Pan3, Dhrs1, Dtx3l, Dpp3, Iho1, Shank3, Efna4, S100a4, Tia1, Abi3, Pfn2, Bbx, Fgfr3, Lzic, Jkampl, Sppl2a, Tex21, Nlrc5, Zfp148, Cnot4, A930004D18Rik,
Mapre3, Fkbp8, Csf2ra, Engase, Rac1, Ift57, Cdkn3, Ppdpf, Krtap19-2, Rbm8a, Havcr1, Depdc7, Ric8b, Nup210l, Pmp22, Bmal1, Atp6v0b, Arfgef2, Ralgapa2, Amotl1, Chrdl1, Rnf24, Pcf11, Slc9c1, Kctd7,
Cfap206, Prickle4, Tnfaip6, Sun2, Esf1, Abcd1, Eci2, Acer1, Nphs1, Tkfc, Ppp4c, Urgcp, Spr, Sqle, Alpi, Cops9, Sirpa, Mettl23, Usp6nl, Nup160, Slc39a13, Sntb1, Layn, Runx2, Pus7l,
Gmeb1, Megf10, Txndc15, Pop5, Ubac1, Inava, Bccip, Kif6, Fam193b, Timm13, Or8b40, Xpnpep2, 6030469F06Rik, Slc16a14, Dnajc3, Ilkap, Dpep2, Lingo2, Pcdhgb2, Pdia3, Synpo2l, Mrpl4, Pgbd5, Ifit3b, Dzip3,
Tsen54, B3galt5, AU041133, Klhdc7a, Fam217b, Apbb1ip, Uqcr10, Ncstn, Prkra, Ube2b, Rfk, Slc25a36, Rpia, Tmem88, Klhl35, Slc27a5, Prom1, Ift46, Apmap, Cep76, Coa3, Antkmt, Ifi47, Zfp747, D17H6S53E,
Or2t26, Cdc50b, Bbs10, Nr5a1, Or5d43, Zscan12, Vmn2r22, Chst3, Or8u3, Sel1l3, Cox8b, Isca1, Bcl2l11, Acadsb, Tmem131, Ifih1, Zc3h12d, Htr2b, Smim11, Eefsec, Lman2l, Lrrc17, Itga3, Nfix, Hhipl1,
Nr1h2, Atxn1, 9130230L23Rik, Hexim1, Chchd4, Lmo2, Mtmr6, Slc2a5, Cct8, Ces3b, Adgrl4, Dmap1, Actr3, Elmo2, Carmil1, Vmn1r67, Oxld1, Zdhhc2, Afg2a, Sacm1l, Zkscan3, Gpr137c, Scrn2, Tdrd7, Atad5,
Gm20695, Vps11, Icam5, Hoxc13, Gmnn, Cox14, Acox3, Rab23, Pgk1, Trim37, Ankib1, Nr1d2, Rab35, Zscan26, Serpinb2, Rnf20, Ttc7, Hsbp1, Dennd3, Pla2g3, Zc3h15, Mblac2, Ms4a19, Zfp959, Zfp710,
Prkcb, Tnrc6c, Dynlt1, Or5an1, Serinc4, Serpina5, Cdc25c, Ppp1r1b, Asap2, Fetub, Fam120c, Crebl2, Rars2, Tmem41a, Scrn1, Ttc39d, Smarca5, Cluh, Arhgef7, Vmn1r215, Cbfb, Dmac2, Alg3, Six2, Ntpcr,
Mrps18b, Rpl17, Fabp7, Pcsk7, Slc7a9, Zkscan6, Krt12, Hhex, Tlx2, Usp35, Gm20431, Ube2s, Dcph1, Acsl1, Trip13, Ifitm7, Gde1, Zmiz2, Zfp983, Eif4g1, Rarres1, Snx15, Usp49, Ccdc172, Cnpy1,
Stimate, Or5p66, Tac2, Zscan22, Ttc9, I0C0044D17Rik, Gria4, Efr3a, Kdg4, Aldh1a7, Apbb3, Or5g29, Ogfod2, Eya4, Uqcrc1, Lypla1, Cnot10, Ttc21a, Ubqln4, Rpp38, Cpne3, Psmg1, Nr2c2ap, Camkk2, Msi2,
Plekha8, Zfp91, Pgrmc2, Wdr38, Arpc4, Nr4a3, Fgd4, Anxa3, Rnf44, Rimklb, Tacc2, Aldh2, Gprasp1, Ndufs1, Zfp46, Tdrd1, Dennd5a, Fhip2a, Usp25, Cfap161, H2ac22, Niban2, Gm10160, Aph1b, Htra1,
Cd37, Pld3, Psmb3, Asf1a, Cyp3a41a, Nt5m, Eya3, Tpsab1, Gja10, Plek2, Pls3, Ints7, Gpr174, Rhob, Vmn1r170, Rpusd2, 1810062G17Rik, Or2ag1b, Or7g18, Brd10, Gm29427, Ergic1, Isg20, Gm11444, AW554918,
Nek1, Xpc, Sgpp2, Hdhd3, Pter, Matk, Itgb3bp, Atp8a1, Parp6, Rrm1, Zdhhc16, Ggnbp1, Srsf4, Kcnmb4, Tab2, Def6, Dnmt3l, Rraga, Rps18, Eno2, Rnf168, Dnttip1, Gabpa, Ybx1, Nectin1,
Tmem45a, Eprs1, Mgat1, Tmem117, Csnk2a1, Gnl1, Zfp120, Tmem100, Myo1c, Zfp282, Hspb8, Ush2a, Ajm1, Pcgf6, Cap1, Plscr1l1, Hyal1, Cog6, Gns, Rgs14, Clca2, Cpt1c, Nav2, Cfap144, Pdlim7,
Coxfa4, Susd1, Jmjd6, Vars1, Skil, Tmem238, Canx, Slc35c1, Slco3a1, Ddx1, Timm17a, Lrrc57, Slc12a2, Marchf5, Fez2, Rps17, C8b, Hspa4, Plch1, Rgs1, Tmem62, Prkcz, Ebna1bp2, Cox6a1, Extl1,
Prpf31, Rap1gap2, 2610021A01Rik, Eps8l2, Ltf, Insig2, Sidt1, Afap1l2, Cldn34c1, Inpp5k, Zfp169, Rab5a, Dusp12, Ttc39a, Trmt10c, Enpp3, Strbp, Or4k51, Tigd3, Bltp3b, Afmid, Macroh2a1, Aknad1, Mcm4, Nup133,
Ipo7, Ccdc184, Mettl9, Pcdh1, Zfp455, Clk1, Or52s19, Zfp385b, Gpr153, Zfp946, Gm3646, Efhd2, Fbxl5, Prkdc, Tnfrsf11b, Uvssa, Gchfr, Med24, Hmgb1, Il15ra, Sema3d, Zfp825, Pdgfrl, Aida, Urm1,
Lgmn, Gm12695, Ttc32, Sesn2, Dnajc30, Septin10, Prex1, Scamp4, Hars2, Prkg2, Lipo4, Tnpo1, Fhod1, Emsy, Fgfrl1, Usp40, Hscb, Itgb7, Zfp677, Fxyd3, Slc27a3, Fbp1, Tmem169, Ier3, Prnd,
Rsad1, Tfpi2, Tsg101, Smu1, Klf3, Cox16, Tmem116, Mroh1, Hnrnpm, Extl2, Pccb, Unc80, Exph5, Ift172, Acot4, Cog3, Igbp1, Pde11a, Mettl5, Rab9, Gm20489, Nelfa, Arhgap31, Rps11, Ramac,
Ubxn7, 4833439L19Rik, Arl4d, Itgam, Gdap1l1, Sh3glb2, Dusp10, Scgb1a1, Or4c29, Gtf3a, Mrpl22, Jun, Uchl1, Dpm2, Hsd3b7, Igkj2, Map1a, Azi2, Rreb1, Jakmip2, Rgs9, Polr2e, Net1, Fam220a, Pcolce,
Bcas2, App, Ctdsp2, Igkv8-27, Pcdhb2, Nsd3, Myl6b, Tmed9, Mrps18c, Mto1, Ddx3y, Rnf126, Zfp865, B4galt3, Lca5, 4930408O17Rik, Rtn4, Abtb2, Nup42, Igsf23, Ncapg2, Txn1, Dnajc10, Smim29, Mepce,
Acbd5, Slc22a1, Ing1, Oas1c, Zdhhc13, Ube2e3, Rpl19, Smc1a, Aldh5a1, Ncaph2, Iars2, Carhsp1, Lmo4, Fkbp4, Mgme1, Nuak1, Hmgn2, Ms4a12, Meis3, Diaph3, Stambpl1, Clta, Snorc, Or52b2, Cdk2ap1,
Prkaa2, Twf2, Dvl3, Tut1, Gars1, Zbtb42, Or6c207, Ccdc9b, Atraid, Dbr1, Fus, Tmed7, Dcun1d1, Spop, Rab36, Srsf9, Trappc12, Ripor3, Pacc1, Slc25a20, Brms1, Kcnab3, Gm17542, Adam9, Tmem82,
Abl2, Frmd4b, Elp3, Mms19, Sytl1, Wdr59, Gpatch1, Pcdh18, Mea1, Susd2, Rpl23a, Arfip1, Brd1, Rxfp1, Rtn4ip1, Calml4, Hnrnpr, Vxn, Iqce, Tmem18, Rxrb, Uxt, Arhgap42, Ccdc22, Or13l2,
Rfc2, Kcnab2, Ctnnb1, Vgll3, Prss44, Cacnb4, Ddx60, Ctc1, Fam13a, Gm14403, Pcdhb19, Myo19, Fli1, Tmem238l, Prox1, Sntb2, Ctu2, Or1j14, Hivep1, Or5m10b, Ncoa1, Slc44a1, Ifit1, Flot1, Fiz1,
Oxt, Or4c108, Shroom2, Bank1, Plcd1, Lsm5, Brcc3, Cer1, Nudt16, Prkab1, Ddb1, Ash2l, Rnf13, Suv39h2, Mst1r, Pik3r1, Hmgcs1, Ccser1, Lhx9, Mrgprh, Myo1b, Chmp2b, Wdr83, Ncapd2, Sfi1,
Septin7, Zfp280c, Slc22a8, Ldb3, Krt80, Sowahc, Dcp1b, Pi4kb, Eral1, Snx1, Cul9, Cenpl, Rara, Drc8, Tent5a, Sf3b3, Atp6v1c1, Cox20, Taf5l, Tstd3, Arc, Unc45a, Il11, Akt2, Emx1,
Tert, Rad23a, Drc1, Lrrc61, Mug1, Lcn2, Ndufa7, Hmgcll1, Cdkn2b, Pdgfrb, Cpxm2, Scaf4, Parpbp, Zc3hc1, Alkbh2, Prpf38a, Srd5a1, Zmpste24, Tecr, Sprr2a1, Csf1, Amtn, Klc2, Cacnb2, Csnk1g1,
Il17rd, Skap2, Mpzl2, Pgbd1, Mif4gd, Inpp5e, Hsph1, Emc8, Impdh1, Alg11, Zfp558, Taf1b, Mkrn3, Gpc5, Atxn7l1, Cldn13, Anxa1, Pals2, Heatr5b, Dennd2b, Cib1, Nap1l4, Stk40, Trav7-3, Myo10,
Kirrel3, Ttc23, Adgrb3, Atp2c1, Pkd2, Slc16a13, Pax9, Ak2, Crabp2, Cradd, Ddb2, Acin1, Zfyve1, Nadsyn1, Haghl, Cidec, Sh2d6, Nrf1, Psenen, Itga5, Dnajc4, Capn3, Phf5a, Rplp2, Arhgap12,
Chn1, Crlf3, Nrg4, Eps8, Adnp, Slc72a1, Pla2g2d, Saal1, Ndufb3, Acbd3, Or8k3, Rps2, Rec114, Tmed3, Zfp830, 9130213A22Rik, 3110001I22Rik, Dnaja3, Xkr6, Piga, Trim11, Edem1, Rasa2, Foxa1, Rnf130,
Ppp1r17, Zfyve16, Ddx56, Traf6, Klf10, Eef1akmt4, Mocs3, Sdr42e1, Clcn5, Glod5, Kdm6a, Fam171b, Slc13a3, Zfp251, Crybb1, Zdbf2, Svil, Snrnp200, Micu3, Ifi208, Jakmip3, Scrib, Amph, Stard3nl, Rmdn1,
Dnlz, Sptlc2, Ddit4, Cfap91, Gm8094, Dpysl5, Ppp2ca, Gstp1, Gpr3, Rabggtb, Snrnp70, Pacs1, Igsf8, Snrnp48, Gm28051, Calr3, Slc8b1, Zbtb18, Celf6, Pitx2, Entpd7, Or11i1, Ndufa13, Nudcd3, Or5p79,
Lce1l, Ms4a10, Fgf1, Or10h28, Eif2s2, Prdm9, Nsmf, Ccdc87, Or10x1, Nfe2l1, Spopl, Or5b109, Cep57, Mrap2, Fcgbp, Btnl1, Cd83, Khdrbs1, Fbxo28, Pkp4, Cyp2t4, Lrmda, Or5b104, Eps8l1, Nelfcd,
Tas2r120, Ap2a1, Alg9, Col16a1, Gm21915, 4933406P04Rik, Gm21992, Btbd2, Cxcl16, Rbl1, Lgsn, Pdlim5, Exosc1, Ces1f, Stmn2, Gpr149, Nek9, Eppin, Atf4, Me1, Crp, Surf1, Nxpe2, Chka, Slitrk6,
Lamc2, Vmn2r19, Mtcp1, Cxxc5, Polr3d, Ago2, Mybbp1a, Cryba4, Trmt10b, Glb1l2, Gnl3l, Sbds, Wipi1, Or4d10c, Rhog, Prepl, Itpkb, Ankrd50, Fank1, Dido1, Tmed2, Snrnp25, Or7g28, Asb1, Qars1,
Amn, Nvl, Mkks, Ctnnd1, Slc29a1, Slc25a29, Dapp1, Zfp882, Tcf12, Wdr26, Mnt, Arfgap1, Fgf5, Gm42957, Mfsd6, Spg7, Shpk, 3110070M22Rik, Radil, Pygl, Gtf2f1, Rpl24, Wwp1, Tpr, Plau,
AY074887, Dnajc7, C130050O18Rik, Mdm2, Pard3b, Trim56, Mgat3, Gcsh, Zfp85, Il12a, Igf2r, Ucma, Oxsm, Ctps2, Pafah2, Ldb2, 4933424G06Rik, Scg2, Pes1, Sec23ip, Gbp4, P3h1, Traj49, Notum, Szrd1,
Kcng1, Rbks, Hunk, Epb41l4a, Gm20521, Slc39a11, Mrgpre, Wapl, Tyms, Rom1, Clec4a1, Creb3l4, Mn1, Cxcl10, Il4i1, Atp5pb, Patl2, Inpp5d, Spata7, Zeb1, H2bc14, Mthfd1l, Nat10, Commd9, Sec14l5,
Garem1, Pdcl3, Dhx30, Smc3, Fuz, Zfp820, Prkar1b, Arhgef40, Paip2, Mrpl20, Adgrf5, Ptprc, Pacs2, Agpat4, Serpina12, Ptrh1, Gdf9, S100a10, Tpm4, Sem1, Ppp5c, Ces1g, Adgrg7, Fem1al, Flywch1,
Smim33, Slc66a1, Lrrc14b, Zmym4, Tmbim6, Siae, 2810021J22Rik, Sash1, Noc4l, Gpcpd1, Cdca4, Pinx1, Gnb2, Gmip, Fignl1, Setx, Csn3, Zfp3, Higd2a, Ubr7, Kcp, Trappc2b, Rhoh, Vmn1r237, Fbxl3,
Cntln, Mblac1, Mob3a, Prmt2, Stard13, Ier2, Akr1b1, Ranbp9, Adcy6, Timeless, Abhd13, Satb1, Tomm7, Tacstd2, Ninj1, Zcchc3, H13, Slc7a6os, Sergef, Amacr, Or10j27, Tubal3, Spp1, Cdh10, Pik3r3,
Fanci, Rnaset2a, Nsmaf, Zswim3, Atg2a, Slc27a4, Ptbp3, Vps13b, Atg2b, Jdp2, Cpq, Or5aq1, Ptprn, Brd9, Mutyh, Efna3, Ppp2r5d, Klk1b11, Smtnl1, Kbtbd6, Emc4, Lypd8l, Mvk, Stab1, Vps37c,
Cabyr, Bola1, Rlf, Grk4, Poldip2, Bnip2, Dop1b, Vti1b, Chtop, Cacng2, Fam3d, Zbed4, Accs, Mtfmt, Fmo6, Cmpk1, Gpr155, Ptprm, Dck, Lce1a1, Chdh, Fabp5, Cox15, Tmco5a, Dusp3,
Ndufs4, Lrrc63, Utp14a, Zfp93, Ccl3, Septin14, Or51g1, Slc25a5, Trim45, Fbxw5, Lemd1, Exosc9, Ppp1ca, Cnot9, Maml1, Rbpms2, Ermap, Fam111a, Iqcf3, Ighv1-82, Fshr, Csn2, Iqgap2, Glrx2, Ptprq,
Gm10118, Ydjc, H1f4, Ctsa, Smim3, Actc1, Ctxn2, Ppp1r11, Bbof1, Vps33b, Tfcp2l1, Or4k47, Ppp1r15a, Sdad1, Plekhg5, Fhip1a, Plk5, Insig1, Eci1, Rmi1, Dpep1, Hdgfl2, Cbr3, Xab2, Agpat1,
Lrrc59, Vdac2, Tmem39b, Fzd5, Zfp51, Pitpnc1, Dnaaf19, Tex29, Sipa1l2, Magohb, Krt15, Dexi, Tmem59, Phf23, Rab3il1, Psen2, Pou5f1, Lyzl6, Golt1b, Slc39a9, Ccdc93, Cpe, Mrpl55, Hmgn5, Acsm3,
Dgcr6, Igkv6-17, Or10d5j, Rab14, Neurl1b, Pip5k1c, Pik3cg, Col1a1, Pds5b, Mboat2, Sigmar1, Akap9, H2bc7, Or1j12, Tbc1d32, Lama5, Or6c219, Slc2a10, Wtip, Tas2r103, Senp2, Zfp281, Gm5111, Creld2, Snrk,
Cep70, Rras2, Abcg4, Kyat3, Vrk1, Gmds, Hdac1, Gprc5c, Rfx7, Arrdc3, Tbx18, Fam219b, Hp1bp3, 9630041A04Rik, Insc, Slc68a2, Alg10, Luc7l3, Clk2, Rora, Or2w4, Ffar2, Tnni1, Abi1, Npr1,
Hif1a, Fbxo6, Dnah7b, Hmga2, Kpna2, Tcea3, Rhou, Prps1, Tm9sf4, C8a, Zbp1, Actn1, Slc35f2, Tceal8, Rnaseh1, Hk3, Mgat5, Sun3, Mrps31, Chia1, Tusc1, Cyp17a1, Kif15, Slc4a11, Gabarapl2,
Rsph6a, Sppl3, Cldn16, Oas1f, Ankle2, Exo5, Smarcc1, Ercc1, Poc1b, Ldhd, Lig1, Pdlim2, Stk24, Agap1, Marveld1, Ldlrad3, Vac14, Vash2, Tex12, Rps8, Flacc1, Tspan33, Gpc4, Zdhhc21, H2ac7,
Etv5, Frmd4a, Tmem98, Nufip1, Cpxm1, Uso1, Rpl18, 1700064H15Rik, Cep290, Fbxo10, Ctnnal1, Wac, Bcat2, Kcnk2, 1700025C18Rik, Dis3, Ldhc, Hnrnph1, Odad4, Ttc17, Krt88, Sacs, Ssx2ip, Zfp335, Kctd21,
Nlrc4, Tmem44, Stx2, Piezo1, Prnp, Fam110a, Mindy2, Mbtps1, Rcor1, Rpp21, Rab31, Cactin, Med21, Rpl29, Ptprd, Nob1, Ift56, Ciao1, Tuba1a, Plekhg1, Ophn1, Itih2, Sack1e, Gm17078, Spata17,
Mia3, Calcrl, Rap1a, Cacna1h, Cavin3, Ndufb5, 4930544D05Rik, Dot1l, Dek, Ap1s1, Gm10509, Trgv5, Tipin, Zfp386, Hoxd3, Htra4, Slc66a2, Cast, Dmac1, Ddx11, Mapre1, Ubtd1, Zfp945, Gm17349, Nr4a1,
Tmem190, Crnn, Mtmr1, Polr3c, Capn6, Pla2g4b, Elavl4, Tnnc1, En1, Tcaf2, Acvr1, Eif2ak1, Tff3, Gpr88, Cox18, Ackr3, Ncoa5, Faf1, Aff4, Dnal4, Ubn1, Ldb1, Ear10, Siah1b, Cox4i1,
Paqr5, Slc44a5, Pigm, Zfp493, Gpr39, Fam50a, Zmynd19, Uty, Sf3a1, Brox, Smyd4, Igkv3-5, Or4q3, Hacl1, Fam174a, Dnase1, Il10rb, Ice2, Sbf2, Or10a48, Gtf2f2, Usp4, Adgrv1, Cs, Pou6f1,
Pou2f1, Wdr73, Tbrg4, Ccdc63, Mafa, Gtf2b, Gys1, Kat6b, Trappc3, Alb, Insyn2b, Tmem65, Tamm41, Gpr84, Zc3h10, Eci3, Ccdc121, Or7d10, Nipsnap3b, Trpm5, Slc7a7, Gm13278, Babam1, Nin, Gpr176,
Rad50, Rpusd4, Trim14, Bspry, Fdft1, Cpt2, Xiap, Robo1, Zfp260, Gatad2a, Esyt2, Arpc1a, Igkv20-101-2, Plpbp, Sf3b5, Slc30a3, Ap3d1, Mas1, Lipf, Proz, Mmp1a, Ift38, Trnp1, H2ac8, Il17rb,
Snx7, Cisd3, Megf6, Ces2h, Epn2, Cmtm6, Sh2b2, Purb, Gm9958, Ctsl, Fgd3, Col25a1, Meig1, Pdf, Rpl36, Emilin1, Caskin2, Wwox, Prrt2, 4930524J08Rik, Lin37, Msantd3, Glipr1l1, Gpn3, Zfp619,
Pou6f2, Vmn1r32, Gm8439, Slc5a4b, Haus1, Il33, Plod3, Or4k40, Uba2, Clca3a2, Ripk2, Ago1, Slc26a1, Tex261, Mtg2, Ccdc186, Ldlrad4, Uqcc5, Zscan25, Mesd, Rabep1, Asic1, Lrrc52, Efcab14, Mycbpap,
Cd164, Zpr1, Cmtr2, Sufu, Cox8a, Dimt1, Mad2l1bp, Kprp, Gorasp2, Pde4dip, Ndufa1, Defb15, Smarca4, Hmgxb3, Rasa1, Pcbd2, Rsph14, Pkdrej, Kcnmb3, A830031A19Rik, Ddr1, Prdx6b, Hoxa1, Lamc1, Sh3bp2,
Adgrl1, Snrpb2, Paip1, Polr2k, Cmc1, Ptpn6, Tmem87b, Utp4, Coq10b, Peak1, Ap1m2, Ppfia3, Asb10, Serping1, Slc23a4, Cst12, Stk36, Tbc1d5, Tnfrsf9, Wwc2, Mr1, Eif2b4, Rdx, Gpatch4, Tyro3,
Nphp4, Gmppa, Bfsp2, Ndufaf7, Otulinl, Mest, Klhl25, Fhl1, Casp12, Trpc1, Smcr8, Sipa1l1, Gm11111, Tmem220, Tedc1, Haus7, Zfp935, Scyl2, Rbak, Rmdn2, Arxes1, Rnps1, Ngdn, Rps26, Card14,
Tmem128, Abca3, Nrxn2, Or13f5, Or10a3n, Uqcrb, Ndufa11, Rcl1, Aoc3, Ktn1, Nlgn2, Adk, Tmem140, Spsb4, Larp1b, Ercc2, Gcn1, Mcrip1, Nabp2, Mettl3, Tpcn2, Eif3k, Hnrnpa2b1, Flad1, Tmem242,
5330417H12Rik, Lck, Stx17, Srr, Clk3, Or5p56, Hyal5, Arhgap44, Bag2, Tspear, Cdk2, Mtr, Shld2, Pcdha1, Mocs2, Lancl1, Dapk2, Incenp, Tmem203, Akr1a1, Gabarapl1, Pds5a, Dhfr, Mrto4, Tspan3,
Ctbp1, Igsf9, Cd34, Smg8, Sanbr, Kbtbd8, Rrp15, Uspl1, Tep1, Clybl, Rnpc3, Pdrg1, Lsm6, Ypel5, Slc26a2, Mettl17, Gm26920, Dpt, Gm19965, Lama1, Galnt4, Pbk, Pcna, Kiz, Cdkl3,
Or4c107, Myo3b, Slx9, Defb41, Pdgfc, Ikbip, Kcnip1, Kmt2b, Tlcd2, Spmap2, Nop56, Arl6ip4, Synpo2, Tekt5, Trim5, Bdnf, Or52ae9, Pilra, Crct1, Rad54b, Ncapg, Mccc1, Nans, Or4k41, Man2b1,
Ooep, Parp10, Ppp1r2, Slpi, Pex14, Ggta1, Hivep2, Rcor2, Map3k21, Man2a2, Gpt, B020011L13Rik, Ccnk, Wdr13, Decr1, Tent4b, Slc39a10, Kcnj13, Siah2, Arpp21, Slc25a51, Nr2c1, Ciapin1, Nanog, Fut2b,
Manf, Zfp119a, Cdv3, Psma1, Spry4, Fdxr, Angpt1, 4930503L19Rik, Dnaaf4, Psma2, Slc9a1, Cnp, Ndufc1, Tatdn1, Hmgn1, Parvb, Rubcn, Ankrd34a, Xk, Fgl2, Tm6sf1, Gmpr, Plpp2, Itih5, Pdss2,
Lasp1, Thbs2, Ifnb1, Gm20449, Uckl1, Rnf148, Calm2, Chm, Or2ab1, Cryzl1, Lmo3, Ankrd40cl, Bcl9l, Kazald1, Eml5, Tbc1d25, Srrm1, Ankfy1, Ccno, Pafah1b2, Nopchap1, Svs4, Tas2r4, Pign, Fbxo8,
U2af2, Xpo1, Tfdp2, Mrpl39, Neurl4, Krt7, Lpcat1, Btc, Itfg1, Ube2o, Ikzf3, Mtcl1, Cacng5, Dph2, Mknk1, Tmem14c, Mapk14, Or4c3
